Disease: muscular dystrophy-dystroglycanopathy type B2
Species: Homo sapiens
Database: Alliance of Genome Resources disease annotations
Description: A muscular dystrophy-dystroglycanopathy type B that has material basis in homozygous or compound heterozygous mutation in the POMT2 gene on chromosome 14q24.3.
Identifier: DOID:0112380
Synonyms: congenital muscular dystrophy-dystroglycanopathy with impaired intellectual development, type B2; congenital muscular dystrophy-dystroglycanopathy with mental retardation, type B2; congenital muscular dystrophy, POMT2-related; MDDGB2; MUSCULAR DYSTROPHY-DYSTROGLYCANOPATHY (CONGENITAL WITH IMPAIRED INTELLECTUAL DEVELOPMENT), TYPE B, 2; MUSCULAR DYSTROPHY-DYSTROGLYCANOPATHY (CONGENITAL WITH INTELLECTUAL DISABILITY), TYPE B2
Parent terms: is a autosomal recessive disease; is a muscular dystrophy-dystroglycanopathy type B; is a intellectual disability
Evidence codes: IAGP association of genotype and phenotype

Associated genes (1):
- POMT2 (protein O-mannosyltransferase 2): implicated, IAGP
